Organism: Drosophila melanogaster
Source: Gene Ontology annotations
Aspect: biological process
Evidence codes: ISS sequence or structural similarity

Genes annotated directly (1):
- CG10214 (uncharacterized protein): involved in, ISS

GO term: mitochondrial RNA surveillance
The set of processes involved in identifying and degrading defective or aberrant RNAs that takes place in the mitochondrion.
Identifier: GO:2000827
Synonyms: aberrant RNA catabolic process in mitochondria; aberrant RNA catabolic process in mitochondrion; RNA quality control in mitochondria; RNA quality control in mitochondrion; RNA surveillance in mitochondria
Parent terms: is a mitochondrial RNA catabolic process; is a cytoplasmic RNA surveillance
